Organism: Homo sapiens
Source: Enrichr library Enrichr Submissions TF-Gene Coocurrence
Set type: genes that most often occur with a transcription factor in gene lists submitted by users
Resource: http://amp.pharm.mssm.edu/Enrichr

Genes (299):
ABCB1, ADAMTS1, ADM, AGR2, AHNAK, AHR, ALCAM, ALDH1A1, ALDH1A3, ANO1, ANXA1, ANXA3, AR, ATF3, ATP1B1, ATP8B1, AURKB, BAMBI, BCAS1, BCL3, BCL6, BHLHE40, BMP2, BMP4, BMP7,
BTG1, BTG2, CA12, CA2, CADPS2, CAMK2N1, CAV1, CCN1, CCN2, CCND1, CCND2, CD24, CD55, CD9, CDC50B, CDH1, CDH11, CDK1, CDKN1A, CEBPA, CEBPB, CEBPD, CELSR1, CGN, CHEK2,
CITED2, CLDN3, CLDN4, CLDN7, CLU, COBL, COL1A1, COL1A2, COL3A1, COL4A1, CPA4, CSTB, CTDSP2, CXCL10, CXCR4, CYP1B1, DDIT4, DDR2, DHRS3, DKK1, DLC1, DNPEP, DSC2, DSP, DUSP1,
DUSP4, DUSP5, DUSP6, EDN1, EFEMP1, EFNA1, EFNA2, EFNB2, EGFR, EGLN3, EGR1, EHF, ELF3, EMP1, EPAS1, EPCAM, EPHA2, ERBB3, ERRFI1, ESR1, ESRP1, ETS1, ETS2, F3, FANCA,
FASN, FGFR1, FGFR2, FGFR3, FHL2, FLNB, FMO4, FN1, FOS, FOSL2, FOXA2, FOXC1, FOXQ1, FST, FXYD3, GADD45B, GADD45G, GATA2, GATA3, GATA6, GDF15, GJA1, GJB2, GPRC5A, GRB7,
GRHL2, GSN, H1-2, HES1, HHAT, HOOK1, HOOK2, HOXA5, HPGD, HSPB1, ID1, ID2, ID3, ID4, IER3, IGF1, IGFBP2, IGFBP3, IGFBP4, IGFBP5, INHBB, IRF1, IRF6, IRS1, IRS2,
IRX3, ITM2C, JUN, JUNB, JUND, JUP, KCNK1, KIT, KITLG, KLF4, KLF5, KLF6, KLF9, KRT18, KRT19, KRT7, KRT8, LAD1, LAMB3, LAMC2, LCN2, LEF1, LGALS3, LGALSL, LIFR,
LRATD2, LRIG1, MAF, MAFB, MAL2, MECOM, MEIS1, MEIS2, MET, MGST1, MKI67, MLF2, MLPH, MRTFA, MSX2, MUC1, MYB, MYC, MYO5C, NCOA3, NDRG1, NFIA, NFIB, NFKBIA, NHERF1,
NKX21, NPNT, NR2F1, NR2F2, NR4A1, NR4A2, NRP1, ONECUT2, OSER1, PAX9, PBX1, PCDHB16, PDGFRA, PERP, PHLDA1, PITX1, PITX2, PMEPA1, POLR2D, PPARG, PRDM1, PRG2, PRNP, PROX1, PRR15L,
PRSS23, PRSS8, PTGS2, PTP4A3, PTPRF, PXDN, RAB25, RASEF, RBM47, RBP1, RET, RGS2, RHOB, RHPN2, RND3, RRM2, RUNX1, S100A6, SCNN1A, SDC1, SDC4, SELENBP1, SELENOP, SEMA3C, SERPINB8,
SERPINE1, SERPINE2, SFN, SGK1, SGK3, SIX1, SLC12A2, SLC27A2, SLC44A4, SNAI2, SOCS2, SOX2, SOX4, SOX9, SPDEF, SPINT1, SPINT2, SPP1, STARD10, STAT1, STC2, TACSTD2, TAGLN, TBX2, TBX3,
TCF7L2, TFAP2A, TFAP2C, TFF3, TGFBI, TGM2, THBS1, TINAGL1, TMC4, TMPRSS2, TOB1, TSPAN1, TSPAN13, TSPAN8, TTC39A, TWIST1, TXNIP, VIM, VSIG2, WFDC2, XBP1, ZBTB16, ZFHX3, ZFP36L1

Gene set: FOXA1
